# U6 snRNA 3'-end binding

Organism: Canis lupus familiaris
Source: Gene Ontology annotations
Aspect: molecular function
Evidence codes: IEA electronic annotation

Binding to a U6 small nuclear RNA (U6 snRNA) at the 3' end.

Genes annotated directly (2):
- LSM3 (LSM3 homolog, U6 small nuclear RNA and mRNA degradation associated): enables, IEA
- METTL16 (methyltransferase 16, RNA N6-adenosine): enables, IEA

Identifier: GO:0030629
Synonyms: U6 snRNA 3' end binding
Parent terms: is a U6 snRNA binding
